Gene set: Dystonia
Species: Homo sapiens
Database: Enrichr library DisGeNET
Set type: genes associated with a disease
Resource: https://www.disgenet.org

Genes (249):
GJC2 EARS2 TH HEXA LRRK2 CP POLR3A YWHAE ARX FTL GSN COQ9 CTC1 SEMA6A VAMP1 UPB1 AP4B1 ACOX1 HPRT1 SNORD118 MECP2 PNKP ATXN2 PRKN KCNQ2
SDHAF1 HTRA2 CYP27A1 MT-ND3 HIBCH SERAC1 PNKD APP COX10 FA2H BSCL2 LRRC7 HLA-DQB1 TSFM SDHD ATXN3 TSEN2 FOXG1 MCF2L GNAL C19orf12 AARS2 CACNA1B MMADHC SGCE
DNAH8 TPI1 SLC6A8 SCNM1 VCP MMUT SURF1 CSF2 TET2 SLC20A2 SETX DNAJC6 ECHS1 MPV17 TOR1AIP1 CSTB ALDH6A1 PTS CIZ1 PLP1 RIMS2 UBA5 NDUFS8 CHRNA4 ATCAY
MT-ND6 ACTB PSEN1 COX15 GCH1 TSEN54 MT-ND4 RNASEH2C KCTD17 THAP1 NADK2 DBT TSEN34 PIGA NDUFA2 GM2A PRMT2 FBXO7 NUP62 NDUFS4 COX20 PNPT1 EIF2AK2 MT-ATP6 SDHA
ARV1 AUH POTEF BDNF CRH JPH3 MARS2 TOR1B TIMM8A ANO3 RBBP6 HLA-DRB1 NDUFA9 MRE11 SYNJ1 SUCLA2 TXN2 SLC9A6 TRAPPC11 TUBB4A NPC2 MTG1 MCOLN1 PNPLA2 PNPLA8
CASK SPR PCCB SNCAIP PDGFB RNASEH2A ECM1 LRP2 POLR3B PRKRA NDUFAF6 PKLR SNCA PSAP CHMP2B MT-CYB TPK1 SF3B1 TREX1 TAF1 NDUFS7 LY6E DST LIPT1 BCS1L
NPC1 APTX PINK1 PLEKHG2 DBH DYT7 QDPR PLA2G6 AP3D1 SLC6A3 SCN8A DRD2 EMD SLC19A3 TOR1AIP2 AFG3L2 NDUFA12 PDGFRB NKX2-1 IFIH1 NDUFAF2 DYT13 TRAF3 DMXL2 AAAS
SCP2 ATP1A3 HLA-B GCDH PENK MYO5A DYT15 PAFAH1B1 DRD1 TRIO TUBB3 DYT17 ALS2 NR4A2 TBP CKAP2L PRKCG LAMC2 COL6A3 APOE ARSA MAT1A ALG1 PCCA ANPEP
UQCRQ HSPA8 GBA1 MT-ND4L ATP7B ADCY5 HPCA ATXN1 PRRT2 TTC19 SQSTM1 ATP1A2 CACNA1A SLC2A1 SLC30A10 MT-ND2 FOXRED1 GCNA WDR45 NELFE CARS2 MT-CO3 MT-ND1 NIF3L1 VPS13A
DNAJC12 ADAR GCHFR DCAF17 ABCB6 BNIP2 DPEP1 GRM5 ATP2B4 PANK2 UBQLN2 GLB1 TOR1A STN1 PDHA1 CYP2D6 DLD MT-ND5 ATM NDUFA10 KMT2B NDUFS3 PDHX BCAP31
